Cell type: Myeloid cell, Lung, Non-small Cell Lung Cancer
Species: Homo sapiens
Database: CellMarker 2.0
Cell Ontology: CL:0000763
Papers: A clonal expression biomarker associates with lung cancer mortality. Nature medicine 2019 (PMID 31591602) | Single-Cell RNA Sequencing Reveals the Heterogeneity of Tumor-Associated Macrophage in Non-Small Cell Lung Cancer and Differences Between Sexes. Frontiers in immunology 2021 (PMID 34804043)
Tissue: Lung
Condition: Non-small Cell Lung Cancer

Marker genes (4):
- ITGAM (integrin subunit alpha M): reported as CD11B; experiment (PMID 34804043)
- CD68 (CD68 molecule): experiment (PMID 31591602, 34804043)
- MARCO (macrophage receptor with collagenous structure): experiment (PMID 34804043)
- CD14 (CD14 molecule): experiment (PMID 34804043)
